Disease: Wiedemann-Rautenstrauch syndrome
Species: Xenopus tropicalis
Database: Alliance of Genome Resources disease annotations
Description: A progeroid syndrome that is characterized by intrauterine growth retardation, failure to thrive, short stature, a progeroid appearance, hypotonia, and variable mental impairment and that has material basis in compound heterozygous mutation in the POLR3A gene on chromosome 10q22.
Identifier: DOID:0081333
Synonyms: neonatal progeroid syndrome; neonatal pseudo-hydrocephalic progeroid syndrome; WDRTS; WIEDEMANN-RAUTENSTRAUCH-LIKE PROGEROID SYNDROME
Parent terms: is a autosomal recessive disease; is a progeroid syndrome; is a progeria; is a Fetal Growth Retardation
Evidence codes: IEA electronic annotation

Associated genes (1):
- polr3a (polymerase (RNA) III (DNA directed) polypeptide A, 155kDa): implicated via orthology, IEA based on POLR3A (Hsa)
